# distal arthrogryposis type 2B3

Organism: Rattus norvegicus
Source: Rat Genome Database disease ontology annotations
Evidence codes: ISO sequence orthology

A distal arthrogryposis type 2B that has material basis in heterozygous mutation in the MYH3 gene on chromosome 17p13.1.

Genes annotated directly (1):
- Myh3 (myosin heavy chain 3): ISO from OMIM; ISO from ClinVar PMID:16642020

Identifier: DOID:0111602
Synonyms: DA2B3; distal arthrogryposis type 2B3 (Sheldon-Hall)
Parent terms: is a autosomal dominant disease; is a distal arthrogryposis type 2B
